Organism: Homo sapiens
Source: GTRD 20.06 (part 1 of 4)
Method: at least one ChIP-seq meta-cluster of the factor in the promoter, -1000 to +100 bp from the transcription start site

Bound genes (9973):
AAAS, AADAT, AAGAB, AAK1, AAMDC, AAMP, AAR2, AARS1, AARS2, AARSD1, AASDH, AASDHPPT, AASS, AATF, ABAT, ABCA11P, ABCA15P, ABCA17P, ABCA3, ABCA7, ABCB1, ABCB10, ABCB6, ABCB8, ABCB9,
ABCC10, ABCC2, ABCC3, ABCC4, ABCC5, ABCC8, ABCD2, ABCD3, ABCE1, ABCF1, ABCF2, ABHD10, ABHD12, ABHD13, ABHD14A-ACY1, ABHD14B, ABHD16A, ABHD17B, ABHD17C, ABHD18, ABHD2, ABHD3, ABHD5, ABHD8, ABITRAM,
ABL2, ABR, ABRACL, ABRAXAS1, ABRAXAS2, ABT1, ABTB2, ABTB3, AC002310.2, AC002310.4, AC002470.1, AC003102.1, AC003991.1, AC004233.1, AC004233.2, AC004233.3, AC004771.4, AC004839.2, AC004895.1, AC005280.1, AC005288.1, AC005332.1, AC005332.4, AC005342.1, AC005379.1,
AC005523.1, AC005537.1, AC005540.1, AC005696.1, AC005759.1, AC005786.2, AC006449.6, AC007029.1, AC007384.1, AC007405.3, AC007448.3, AC007491.1, AC007603.1, AC007663.3, AC007663.4, AC007834.1, AC007881.3, AC007923.1, AC007952.4, AC007991.3, AC008115.1, AC008443.3, AC008443.4, AC008543.5, AC008572.1,
AC008686.1, AC008735.2, AC008750.5, AC008764.6, AC008897.2, AC009097.4, AC009126.1, AC009133.2, AC009133.4, AC009163.7, AC009309.1, AC009812.1, AC009950.1, AC009961.1, AC010271.2, AC010319.3, AC010327.5, AC010333.3, AC010336.1, AC010504.1, AC010654.1, AC010735.2, AC010761.6, AC010913.1, AC010969.1,
AC010976.1, AC010997.3, AC011445.2, AC011466.1, AC011473.3, AC011498.1, AC011815.1, AC012306.2, AC012313.7, AC012313.9, AC012358.3, AC012506.2, AC012615.1, AC013394.1, AC013565.3, AC013762.1, AC015795.1, AC015802.4, AC015849.2, AC015912.3, AC016257.1, AC016405.2, AC016738.1, AC016773.1, AC016831.1,
AC017083.1, AC018653.3, AC018680.1, AC018755.1, AC018761.2, AC020910.5, AC020922.4, AC020978.4, AC021016.3, AC021180.1, AC021818.1, AC022098.4, AC022146.2, AC022154.1, AC022188.1, AC022364.1, AC022916.1, AC023302.1, AC023509.3, AC023790.2, AC023794.6, AC024575.1, AC025048.1, AC025262.1, AC025283.2,
AC025287.2, AC026191.1, AC026202.2, AC026458.2, AC026470.2, AC026691.1, AC026803.2, AC027307.1, AC027449.1, AC027644.3, AC027801.1, AC034102.3, AC034206.1, AC051619.8, AC053503.5, AC064836.3, AC067930.1, AC068205.2, AC068473.5, AC068724.1, AC068888.2, AC069148.1, AC069185.1, AC069213.1, AC073050.1,
AC073263.2, AC073896.4, AC074032.1, AC074050.2, AC078846.1, AC079305.1, AC079305.3, AC079447.1, AC079907.1, AC079949.1, AC079949.2, AC083843.2, AC083880.1, AC084018.1, AC084018.2, AC084082.1, AC084125.1, AC084398.2, AC087239.1, AC087280.2, AC087623.2, AC087752.3, AC090360.1, AC090527.3, AC090607.5,
AC090826.2, AC090844.2, AC091045.1, AC091212.1, AC091271.1, AC091965.1, AC092142.2, AC092143.2, AC092171.4, AC092279.1, AC092720.1, AC092941.1, AC092941.2, AC092944.1, AC093249.2, AC093459.1, AC093503.1, AC093512.1, AC093620.1, AC093702.1, AC093752.2, AC093904.1, AC097532.2, AC097641.2, AC098850.2,
AC098934.4, AC099343.2, AC100778.3, AC100791.1, AC100793.2, AC103724.3, AC103952.1, AC104123.1, AC104187.1, AC104662.2, AC104819.3, AC104985.2, AC105137.2, AC105935.1, AC106028.2, AC108488.1, AC108751.4, AC108865.1, AC110285.6, AC111182.1, AC113615.1, AC114271.1, AC114546.2, AC114956.1, AC116021.1,
AC116025.2, AC116351.2, AC117386.2, AC117394.2, AC118754.2, AC118755.2, AC119427.1, AC120024.1, AC121757.1, AC123912.1, AC124861.1, AC125494.1, AC127002.2, AC128709.1, AC131212.1, AC131235.3, AC132872.1, AC132872.2, AC133550.3, AC133552.5, AC133919.2, AC134043.2, AC134349.1, AC134682.1, AC134772.1,
AC135050.5, AC135178.4, AC137590.2, AC137834.2, AC138932.2, AC139530.1, AC145124.1, AC145207.2, AC145207.7, AC145285.3, AC145285.6, AC148477.4, AC231533.1, AC233992.3, AC242426.2, AC242426.3, AC243585.2, AC245014.3, AC245052.1, AC254633.1, ACAA1, ACACA, ACACB, ACAD10, ACAD9,
ACAP2, ACAP3, ACAT1, ACAT2, ACBD4, ACBD5, ACBD7, ACD, ACE, ACER2, ACIN1, ACKR2, ACLY, ACO1, ACO2, ACOT2, ACOT7, ACOT8, ACOT9, ACOX1, ACOX3, ACP1, ACP2, ACSL1, ACSL3,
ACSL4, ACSL5, ACSM3, ACSS2, ACTA2, ACTB, ACTG1, ACTG1P25, ACTL6A, ACTL6B, ACTMAP, ACTN1, ACTN1-DT, ACTN3, ACTR1A, ACTR1B, ACTR2, ACTR3B, ACTR3C, ACTR5, ACTR6, ACTR8, ACVR1, ACVR1C, ACVR2A,
ACY1, ACYP1, ACYP2, AD000671.3, ADAD2, ADAM10, ADAM15, ADAM22, ADAM9, ADAMTS17, ADAMTS4, ADAMTSL5, ADAP1, ADAP2, ADAR, ADAT1, ADAT2, ADCK1, ADCK5, ADCY10, ADD1, ADD3-AS1, ADGRB3, ADGRD1, ADGRF3,
ADGRL1-AS1, ADHFE1, ADIPOR1, ADIPOR2, ADISSP, ADK, ADNP, ADNP2, ADO, ADORA2B, ADPGK, ADPRHL1, ADPRM, ADPRS, ADRM1, ADSL, AEN, AF111167.1, AF129075.2, AF129408.1, AFAP1, AFAP1L2, AFF1, AFF4, AFF4-DT,
AFG1L, AFG2B, AFG3L2, AFMID, AFTPH, AGAP2-AS1, AGBL5, AGFG1, AGFG2, AGL, AGO1, AGO3, AGPAT1, AGPAT3, AGPAT5, AGPS, AGPS-DT, AGR2, AGXT, AHCTF1, AHCYL1, AHCYL2, AHI1, AHI1-DT, AHNAK,
AHNAK2, AHR, AHSA1, AHSA2P, AIDA, AIFM1, AIG1, AIMP1, AIMP2, AIP, AIRIM, AJUBA, AK1, AK2, AK5, AK6, AK7, AKAIN1, AKAP11, AKAP13, AKAP17A, AKAP19, AKAP3, AKAP5, AKAP8,
AKAP8L, AKAP9, AKIP1, AKIRIN1, AKIRIN2, AKR1A1, AKR1B1, AKR1C1, AKR1C2, AKR1C3, AKR1D1, AKR1E2, AKT1S1, AKT2, AKTIP, AL008635.1, AL020997.2, AL021878.2, AL023803.3, AL023806.1, AL023881.1, AL031056.1, AL031432.3, AL031665.2, AL031710.2,
AL031848.1, AL031848.2, AL033528.2, AL034428.1, AL035420.3, AL035701.1, AL049597.2, AL049870.3, AL080276.2, AL109614.1, AL109945.1, AL118558.3, AL121944.1, AL132712.1, AL132857.1, AL135905.1, AL136172.1, AL136301.1, AL136501.1, AL137802.2, AL137856.1, AL138762.1, AL138831.1, AL138895.1, AL138966.2,
AL139035.1, AL139246.5, AL139288.1, AL139383.1, AL139384.2, AL139412.1, AL139424.1, AL139824.1, AL157813.1, AL158152.2, AL158835.2, AL160291.1, AL160313.1, AL161756.1, AL161937.1, AL162386.2, AL163953.1, AL353622.2, AL353708.1, AL353771.1, AL353801.3, AL353803.2, AL354707.1, AL354919.2, AL355001.2,
AL355297.2, AL356019.1, AL356441.1, AL356488.2, AL356652.1, AL358472.4, AL358473.1, AL358613.2, AL358933.1, AL359878.1, AL360012.1, AL360268.1, AL360270.3, AL365295.1, AL365436.2, AL391422.2, AL392046.1, AL449266.1, AL449423.1, AL450990.1, AL451042.1, AL451085.1, AL512604.3, AL513165.1, AL513320.1,
AL590714.1, AL590787.1, AL592494.2, AL596094.1, AL606970.1, AL627171.1, AL645939.4, AL663074.1, AL691403.2, AL691482.3, AL731577.2, AL732314.6, ALAD, ALB, ALCAM, ALDH16A1, ALDH18A1, ALDH1A2, ALDH1B1, ALDH1L1, ALDH1L1-AS2, ALDH2, ALDH3A2, ALDH4A1, ALDH6A1,
ALDH7A1, ALDH9A1, ALDOA, ALDOC, ALG1, ALG10, ALG10B, ALG11, ALG12, ALG13, ALG14, ALG3, ALG5, ALG8, ALKBH1, ALKBH2, ALKBH3, ALKBH5, ALKBH6, ALKBH7, ALOX12B, ALOXE3, ALPK1, ALS2, ALYREF,
AMBP, AMBRA1, AMD1, AMER1, AMMECR1L, AMN1, AMN1-AS1, AMOT, AMOTL2, AMPD2, AMZ2, AMZ2P1, ANAPC1, ANAPC10, ANAPC11, ANAPC15, ANAPC16, ANAPC2, ANAPC4, ANAPC5, ANGEL1, ANGEL2, ANKFY1, ANKHD1, ANKHD1-DT,
ANKHD1-EIF4EBP3, ANKIB1, ANKLE2, ANKMY1, ANKMY2, ANKRA2, ANKRD11, ANKRD11-AS2, ANKRD12, ANKRD13A, ANKRD16, ANKRD17, ANKRD17-DT, ANKRD19P, ANKRD20A5P, ANKRD23, ANKRD24, ANKRD27, ANKRD28, ANKRD34A, ANKRD36, ANKRD36C, ANKRD37, ANKRD39, ANKRD40CL,
ANKRD46, ANKRD49, ANKRD54, ANKRD9, ANKS1A, ANKS3, ANKS4B, ANKZF1, ANO10, ANO8, ANOS1, ANP32A, ANP32E, ANXA4, ANXA6, ANXA7, ANXA9, AOPEP, AP000347.2, AP000350.5, AP000769.2, AP000842.1, AP001062.2, AP001160.2, AP001160.3,
AP001178.1, AP001267.2, AP001412.1, AP001432.1, AP001437.1, AP002433.1, AP002761.4, AP003068.1, AP003419.2, AP005137.2, AP005329.3, AP006623.1, AP1AR, AP1G1, AP1G2, AP1S1, AP1S2, AP1S3, AP2A1, AP2B1, AP2M1, AP3B2, AP3D1, AP3M1, AP3M2,
AP3S2, AP4B1, AP4M1, AP5M1, AP5Z1, APAF1, APBB2, APBB3, APC, APC2, APEH, APEX1, APEX2, APH1A, API5, APLP2, APMAP, APOA1, APOA2, APOB, APOBEC3B, APOC3, APOE, APOH, APOL2,
APOLD1, APPBP2, APPL1, APRT, APTR, APTX, AQR, ARAF, ARAP1, ARB2A, AREL1, ARF3, ARF4, ARF6, ARFGAP1, ARFGAP2, ARFGEF2, ARFIP1, ARFIP2, ARFRP1, ARG1, ARG2, ARGLU1, ARHGAP1, ARHGAP11A,
ARHGAP11B-DT, ARHGAP18, ARHGAP19, ARHGAP19-SLIT1, ARHGAP21, ARHGAP26, ARHGAP29, ARHGAP33, ARHGAP4, ARHGAP40, ARHGAP45, ARHGAP5, ARHGDIA, ARHGEF1, ARHGEF17-AS1, ARHGEF18, ARHGEF19, ARHGEF25, ARHGEF28, ARHGEF37, ARHGEF38, ARHGEF39, ARHGEF7, ARHGEF9, ARID1A,
ARID1B, ARID2, ARID3B, ARID4A, ARID4B, ARID5A, ARIH2, ARK2N, ARL13B, ARL14EP, ARL15, ARL16, ARL17A, ARL17B, ARL2, ARL2-SNX15, ARL2BP, ARL3, ARL4A, ARL4D, ARL5A, ARL5B, ARL6IP1, ARL6IP4, ARL6IP5,
ARL6IP6, ARL8B, ARLN, ARMC1, ARMC10, ARMC2, ARMC5, ARMC6, ARMC8, ARMC9, ARMH1, ARMH3, ARMH4, ARNT, ARPC2, ARPC3, ARPC5, ARPC5L, ARPP19, ARRB2, ARRDC1, ARRDC2, ARRDC3, ARRDC3-AS1, ARRDC4,
ARSA, ARSF, ARSK, ARV1, ARVCF, ARX, ASAH2B, ASAP3, ASB1, ASB16-AS1, ASB6, ASB7, ASB8, ASB9, ASCC1, ASCC2, ASCC3, ASF1A, ASF1B, ASH2L, ASL, ASNS, ASNSD1, ASPH, ASPHD1,
ASPM, ASTN2, ASXL1, ASXL2, ATAD2, ATAD2B, ATAD3A, ATAD3B, ATAD3C, ATAD5, ATAT1, ATE1, ATF1, ATF2, ATF3, ATF4, ATF5, ATF6B, ATF7, ATF7-NPFF, ATF7IP, ATF7IP2, ATG10, ATG13, ATG16L1,
ATG2A, ATG3, ATG4A, ATG4B, ATG4C, ATG5, ATG7, ATG9A, ATIC, ATL1, ATL2, ATM, ATN1, ATOSA, ATOSB, ATP10B, ATP10D, ATP13A1, ATP13A4, ATP1A1-AS1, ATP1A3, ATP1B1, ATP23, ATP2A2, ATP2B1,
ATP2B4, ATP5F1A, ATP5F1B, ATP5F1C, ATP5F1D, ATP5F1E, ATP5IF1, ATP5MC1, ATP5MC2, ATP5ME, ATP5MF, ATP5MF-PTCD1, ATP5MK, ATP5PB, ATP5PD, ATP5PF, ATP5PO, ATP6AP1, ATP6AP1-DT, ATP6AP2, ATP6V0A1, ATP6V0A2, ATP6V0B, ATP6V0C, ATP6V0E2,
ATP6V0E2-AS1, ATP6V1A, ATP6V1C1, ATP6V1D, ATP6V1E1, ATP6V1E2, ATP6V1F, ATP6V1G1, ATP6V1G2, ATP6V1G2-DDX39B, ATP6V1H, ATP7B, ATP8A1, ATP8B1, ATP8B1-AS1, ATP8B3, ATP9B, ATPAF2, ATR, ATRAID, ATRX, ATXN1L, ATXN2L, ATXN3, ATXN7L1,
ATXN7L3, AUNIP, AUP1, AURKA, AURKAIP1, AURKB, AVPI1, AXDND1, AXIN2, AZGP1, AZIN2, B2M, B3GALNT2, B3GALT6, B3GALT9, B3GAT3, B4GALNT4, B4GALT2, B4GALT3, B4GAT1, B4GAT1-DT, B9D1, B9D2, BABAM1, BACC1,
BACE1, BAD, BAG4, BAG5, BAHCC1, BAHD1, BAIAP2, BAIAP2-DT, BAIAP2L2, BAIAP3, BAK1, BAMBI, BAP1, BARHL1, BAX, BAZ1B, BAZ2A, BAZ2B, BBC3, BBIP1, BBOF1, BBS1, BBS10, BBS12, BBS5,
BBS7, BBS7-DT, BBS9, BBX, BCAP29, BCAR1, BCAR3, BCAS2, BCAS3, BCAT2, BCCIP, BCDIN3D, BCDIN3D-AS1, BCKDHA, BCKDHB, BCKDK, BCL10, BCL2L1, BCL2L11, BCL2L12, BCL2L13, BCL2L2, BCL2L2-PABPN1, BCL7B, BCL9L,
BDNF-AS, BDP1, BECN1, BEST1, BET1, BET1L, BFSP1, BHLHE40, BHLHE41, BICC1, BICD2, BICDL1, BICRA, BICRA-AS2, BICRAL, BIRC5, BIRC6, BISPR, BIVM, BKGD, BLCAP, BLM, BLOC1S1, BLOC1S3, BLOC1S4,
BLOC1S5, BLOC1S5-TXNDC5, BLOC1S6, BLTP1, BLTP2, BLVRA, BLVRB, BLZF1, BMAL1, BMF, BMP4, BMP6, BMP8A, BMP8B, BMPR2, BMS1, BMS1P4, BMS1P4-AGAP5, BNIP1, BNIP2, BNIP3, BNIP3L, BOD1, BOD1L1, BOLA1,
BOLA3, BOLA3-DT, BOP1, BORA, BORCS5, BORCS7, BORCS8, BPGM, BPHL, BPNT1, BRAF, BRAP, BRCA1, BRCA2, BRCC3, BRD10, BRD2, BRD3OS, BRD8, BRF2, BRI3, BRIP1, BRIX1, BRK1, BRME1,
BRMS1, BRMS1L, BROX, BRPF1, BRPF3, BRSK2, BRWD1, BRWD3, BSCL2, BSDC1, BST2, BSX, BTAF1, BTBD16, BTBD8, BTD, BTF3L4, BTF3P14, BTG1, BTG2, BTG2-DT, BTN2A1, BTN2A2, BTN2A3P, BTN3A1,
BTN3A2, BTN3A3, BTNL8, BTRC, BUB1, BUB1B, BUB3, BUD13, BUD13-DT, BUD23, BUD31, BX284668.6, BX323046.1, BYSL, BZW2, C10orf143, C10orf88, C11orf24, C11orf65, C11orf68, C11orf71, C11orf98, C12orf43, C12orf57, C12orf60,
C12orf74, C12orf75, C12orf76, C13orf42, C14orf119, C14orf93, C15orf40, C15orf61, C16orf46, C16orf95, C16orf95-DT, C17orf100, C17orf75, C18orf32, C18orf54, C19orf38, C19orf44, C19orf47, C19orf48P, C19orf53, C19orf73, C19orf81, C1D, C1GALT1, C1GALT1C1,
C1orf105, C1orf116, C1orf159, C1orf174, C1orf210, C1orf226, C1orf35, C1orf50, C1orf74, C1QBP, C1QTNF6, C20orf96, C21orf58, C22orf39, C22orf46P, C2CD3, C2CD4A, C2CD5, C2orf15, C2orf42, C2orf68, C2orf69, C2orf72, C2orf76, C2orf92,
C3, C3orf18, C3orf38, C3orf52, C4orf33, C4orf36, C4orf46, C5orf15, C5orf22, C5orf24, C5orf34, C6orf120, C6orf52, C6orf62, C6orf89, C7orf25, C7orf57, C8G, C8orf33, C8orf44, C8orf76, C9orf163, C9orf40, C9orf72, C9orf78,
C9orf85, CA13, CA2, CA5B, CA5BP1, CAAP1, CAB39L, CABIN1, CABLES2, CABYR, CACNA1A, CACNA1G, CACNB3, CACNB4, CACNG2, CACTIN, CACUL1, CACYBP, CADM1, CADM2, CAGE1, CALCOCO1, CALCOCO2, CALM1, CALM2,
CALM3, CALR, CALR3, CALU, CAMK2B, CAMK2D, CAMKK1, CAMLG, CAMSAP2, CAMTA1, CAND1, CANX, CAP1, CAPN10, CAPN10-DT, CAPN15, CAPN7, CAPNS1, CAPRIN2, CAPS2, CAPSL, CAPSL-DT, CAPZA2, CAPZB, CARD10,
CARD19, CARD8, CARD9, CARF, CARHSP1, CARHSP1-DT, CARM1, CARNMT1, CARS2, CASC11, CASC3, CASKIN2, CASP2, CASP3, CASP8, CASP8AP2, CASP9, CAST, CASTOR1, CAT, CATSPER2P1, CATSPERD, CATSPERG, CAVIN2, CBFA2T2,
CBLB, CBLC, CBLL1, CBR1, CBR4, CBX2, CBX3, CBX4, CBX5, CBX7, CBX8, CBY1, CC2D1A, CC2D1B, CCAR1, CCAR2, CCDC102B, CCDC107, CCDC116, CCDC117, CCDC12, CCDC121, CCDC122, CCDC124, CCDC125,
CCDC126, CCDC13-AS2, CCDC134, CCDC137, CCDC138, CCDC14, CCDC142, CCDC144NL, CCDC146, CCDC148, CCDC15, CCDC150, CCDC157, CCDC159, CCDC163, CCDC167, CCDC171, CCDC174, CCDC18, CCDC186, CCDC191, CCDC25, CCDC28A, CCDC28A-AS1, CCDC30,
CCDC32, CCDC34, CCDC47, CCDC51, CCDC57, CCDC59, CCDC61, CCDC66, CCDC69, CCDC71, CCDC77, CCDC85C, CCDC86, CCDC86-AS1, CCDC88A, CCDC88C, CCDC88C-DT, CCDC89, CCDC91, CCDC92, CCDC92B, CCDC97, CCHCR1, CCL15, CCM2,
CCN2, CCNA2, CCNB1, CCNB1IP1, CCNB2, CCNC, CCND3, CCNDBP1, CCNE2, CCNF, CCNG1, CCNG2, CCNH, CCNI, CCNJ, CCNK, CCNL1, CCNL2, CCNT1, CCNT2, CCNYL1, CCNYL2, CCPG1, CCS, CCT2,
CCT3, CCT4, CCT6A, CCT6B, CCT6P1, CCT7, CCT8, CCZ1, CCZ1B, CD101-AS1, CD163L1, CD19, CD247, CD27-AS1, CD274, CD2BP2, CD320, CD36, CD40, CD46, CD70, CD72, CD74, CD82, CD99P1,
CDADC1, CDC123, CDC14A, CDC14B, CDC16, CDC20, CDC20-DT, CDC20B, CDC23, CDC25A, CDC25B, CDC25C, CDC26, CDC27, CDC37, CDC40, CDC42, CDC42BPB, CDC42EP4, CDC42SE1, CDC45, CDC50A, CDC5L, CDC6, CDC73,
CDCA2, CDCA3, CDCA4, CDCA5, CDCA7, CDCA7L, CDCA8, CDH1, CDH13-AS2, CDH15, CDH2, CDH24, CDH3, CDHR3, CDIN1, CDIP1, CDK1, CDK11A, CDK11B, CDK12, CDK13, CDK16, CDK18, CDK19, CDK2,
CDK2AP2, CDK4, CDK5, CDK5R2, CDK5RAP1, CDK5RAP2, CDK5RAP3, CDK6, CDK7, CDK8, CDKL2, CDKL3, CDKL5, CDKN1A, CDKN1B, CDKN1C, CDKN2A, CDKN2C, CDKN2D, CDKN3, CDNF, CDON, CDPF1, CDR2, CDR2-DT,
CDR2L, CDS2, CDV3, CEACAM19, CEACAM7, CEBPB, CEBPG, CEBPZ, CELA2B, CELF1, CELSR3, CEMP1, CENPA, CENPBD1P, CENPC, CENPE, CENPF, CENPI, CENPK, CENPL, CENPM, CENPN, CENPO, CENPQ, CENPS,
CENPS-CORT, CENPT, CENPU, CENPW, CENPX, CEP104, CEP120, CEP126, CEP128, CEP131, CEP135, CEP152, CEP164, CEP192, CEP20, CEP250, CEP290, CEP295, CEP350, CEP41, CEP43, CEP44, CEP55, CEP57, CEP57L1,
CEP68, CEP70, CEP76, CEP78, CEP83, CEP83-DT, CEP85, CEP89, CEP95, CEP97, CERK, CERS2, CERS5, CERS6, CERT1, CES2, CETN2, CETN3, CETN3-AS1, CFAP119, CFAP126, CFAP161, CFAP184, CFAP20, CFAP210,
CFAP263, CFAP298, CFAP298-TCP10L, CFAP299, CFAP36, CFAP410, CFAP418, CFAP43, CFAP52, CFAP53, CFAP57, CFAP61, CFAP68, CFAP69, CFAP99, CFB, CFDP1, CFI, CFL1, CFLAR, CGB1, CGB2, CGB7, CGGBP1, CGN,
CGRRF1, CHAC1, CHAF1A, CHAMP1, CHCHD1, CHCHD10, CHCHD2, CHCHD3, CHCHD5, CHCHD6, CHCHD7, CHCT1, CHD1, CHD1L, CHD2, CHD3, CHD6, CHD8, CHD9, CHD9NB, CHEK1, CHEK2, CHERP, CHFR, CHIC1,
CHKA, CHKB, CHKB-CPT1B, CHKB-DT, CHLSN, CHMP1A, CHMP1B, CHMP2B, CHMP4A, CHMP4B, CHMP7, CHP1, CHPF, CHPF2, CHRAC1, CHRNA4, CHRNA6, CHRNA7, CHRNB2, CHST12, CHST15, CHSY1, CHTF18, CHTOP, CIAO1,
CIAO2A, CIAO2B, CIAO3, CIAPIN1, CIART, CIB1, CIBAR1, CIC, CIDECP1, CIP2A, CIPC, CIRBP, CIRSR, CISD1, CISD2, CISH, CIT, CITED2, CITED4, CKAP2, CKAP2-DT, CKAP2L, CKAP5, CKB, CKLF,
CKLF-CMTM1, CKMT2, CKMT2-AS1, CKS1B, CKS2, CLASP1, CLASP2, CLCC1, CLCN3, CLCN4, CLCN6, CLCN7, CLDN1, CLDN11, CLDN12, CLDN16, CLDN23, CLDND1, CLEC16A, CLEC4C, CLHC1, CLIC1, CLIC3, CLIC4, CLINT1,
CLK1, CLK2, CLK3, CLK4, CLN3, CLN5, CLN6, CLN8, CLNS1A, CLP1, CLPB, CLPP, CLPTM1, CLPTM1L, CLSPN, CLSTN1, CLSTN3, CLTA, CLTC, CLUH, CLUHP3, CMBL, CMC1, CMC2, CMC4,
CMIP, CMTR1, CNBD2, CNBP, CNDP2, CNEP1R1, CNGA1, CNGA4, CNIH1, CNIH2, CNIH4, CNKSR1, CNN2, CNN3, CNNM2, CNNM3, CNOT1, CNOT11, CNOT2, CNOT3, CNOT4, CNOT6, CNOT7, CNOT8, CNOT9,
CNP, CNPY2, CNPY4, CNST, CNTD1, CNTN5, CNTRL, CNTROB, COA1, COA3, COA4, COA5, COA6, COA6-AS1, COA7, COA8, COASY, COG1, COG2, COG3, COIL, COL18A1-AS2, COL23A1, COL4A2, COL5A1,
COL6A4P1, COLGALT1, COMMD1, COMMD10, COMMD2, COMMD4, COMMD5, COMMD6, COMMD8, COMMD9, COMT, COMTD1, COP1, COPB1, COPB2, COPB2-DT, COPE, COPG1, COPG2, COPRS, COPS2, COPS3, COPS4, COPS5, COPS6,
COPS7A, COPS7B, COPS8, COPS8-DT, COPZ1, COQ10A, COQ10B, COQ4, COQ5, COQ6, COQ7, COQ7-DT, COQ8A, COQ8B, COQ9, CORO1C, CORO7, CORO7-PAM16, COTL1, COX10, COX10-DT, COX11, COX14, COX16, COX17,
COX18, COX19, COX20, COX4I1, COX6A1, COX6B1, COX6C, COX7A2L, COX7B, COX7C, COX8A, COXFA4, COXFA4L2, CPAP, CPB2-AS1, CPD, CPEB2, CPEB2-DT, CPEB3, CPEB4, CPLANE2, CPLX2, CPNE1, CPOX, CPPED1,
CPS1, CPSF1, CPSF2, CPSF4, CPSF7, CPT1A, CPTP, CRADD, CRAMP1, CRB3, CRBN, CREB1, CREB3L1, CREB3L2, CREB3L3, CREB3L4, CREBL2, CREBRF, CREG1, CRELD1, CRELD2, CREM, CRIPT, CRISPLD2, CRK,
CRKL, CRLS1, CRNKL1, CROCCP2, CROT, CRTC2, CRTC3-AS1, CRY1, CRY2, CRYBB2P1, CRYBG1, CRYBG2, CRYM, CRYZ, CRYZL1, CS, CSAD, CSDE1, CSE1L-DT, CSKMT, CSNK1A1, CSNK1D, CSNK1G1, CSNK1G3, CSNK2A1,
CSNK2B, CSPP1, CSRNP3, CSRP1, CSRP1-AS1, CSTB, CSTF1, CSTF2T, CSTF3, CSTF3-DT, CT75, CTDNEP1, CTDP1, CTDSP1, CTDSP2, CTDSPL2, CTF1, CTH, CTNNA1, CTNNB1, CTNNBIP1, CTNNBL1, CTNND1, CTNS, CTPS1,
CTR9, CTSA, CTSB, CTSC, CTSH, CTSL, CTSV, CTTNBP2NL, CTU1, CTU2, CTXN2, CUEDC1, CUEDC2, CUL2, CUL3, CUL4A, CUL4B, CUL5, CUL7, CUL9, CUTA, CUX1, CWC15, CWC25, CWC27,
CWF19L1, CWF19L2, CXXC1, CYB561A3, CYB561D1, CYB561D2, CYB5A, CYB5B, CYB5R4, CYB5R5, CYBC1, CYCS, CYFIP1, CYLD, CYP19A1, CYP20A1, CYP24A1, CYP2J2, CYP2R1, CYP2U1, CYP39A1, CYP46A1, CYP4F11, CYP4F12, CYP4F2,
CYP4F3, CYP51A1, CYREN, CYRIB, CYSRT1, CYTH1, CYTH2, CYTOR, CZIB, CZIB-DT, DAAM1, DAB1, DAB2IP, DACH2, DACT3, DACT3-AS1, DAD1, DAG1, DAGLB, DALRD3, DANCR, DAP3, DAPK1, DAPK3, DARS2,
DAXX, DAZAP1, DAZAP2, DBF4B, DBI, DBNL, DBP, DBT, DCAF1, DCAF11, DCAF13, DCAF15, DCAF16, DCAF17, DCAF4, DCAF6, DCAF7, DCAF8, DCAKD, DCBLD2, DCDC1, DCDC2, DCK, DCLRE1B, DCLRE1C,
DCP1A, DCP1B, DCP2, DCPH1, DCTN1, DCTN2, DCTN3, DCTN4, DCTN5, DCTPP1, DCUN1D1, DCUN1D3, DCUN1D4, DCUN1D5, DCXR, DCXR-DT, DDA1, DDB1, DDB2, DDC, DDIAS, DDIT3, DDIT4, DDO, DDOST,
DDRGK1, DDX1, DDX10, DDX11, DDX11-AS1, DDX11L10, DDX18, DDX19A, DDX19A-DT, DDX19B, DDX23, DDX24, DDX25, DDX27, DDX31, DDX39A, DDX39B, DDX39B-AS1, DDX3Y, DDX41, DDX42, DDX43, DDX46, DDX47, DDX49,
DDX5, DDX50, DDX51, DDX54, DDX55, DDX56, DDX59-AS1, DECR2, DEDD, DEDD2, DEF8, DEK, DELE1, DENND2B, DENND2C, DENND2D, DENND4A, DENND4B, DENND5B-AS1, DENND6B, DENR, DEPDC1, DEPDC1B, DEPDC5, DEPDC7,
DEPTOR, DERL1, DERL2, DERL3, DESI1, DESI2, DET1, DEXI, DFFA, DFFB, DGAT1, DGAT2, DGAT2-DT, DGCR2, DGCR6L, DGCR8, DGKA, DGKD, DGKI, DGLUCY, DGUOK, DHCR24, DHCR7, DHCR7-DT, DHDDS,
DHDH, DHFR, DHFR2, DHODH, DHPS, DHRS1, DHRS11, DHRS2, DHRS4L1, DHRS7, DHRS7B, DHTKD1, DHX15, DHX29, DHX33, DHX34, DHX35, DHX38, DHX40, DHX57, DHX58, DHX8, DHX9, DIABLO, DIAPH1,
DIAPH1-AS1, DIAPH3, DICER1, DICER1-AS1, DIDO1, DIP2A, DIP2C, DIPK2A, DIRC3, DIS3, DIS3L2, DISC1, DISP2, DIXDC1, DKC1, DLAT, DLD, DLEC1P1, DLEU2, DLG1, DLG1-AS1, DLG2, DLG3, DLG4, DLGAP4,
DLGAP5, DLL1, DLL4, DLX1, DLX2, DLX2-DT, DLX4, DLX6, DMAC2, DMAC2L, DMAP1, DMGDH, DMRT2, DMTF1, DMTF1-AS1, DMWD, DMXL1, DMXL2, DNA2, DNAAF10, DNAAF19, DNAAF3, DNAAF4, DNAAF4-CCPG1, DNAAF5,
DNAAF6, DNAAF8, DNAH14, DNAH2, DNAH6, DNAH9, DNAI3, DNAI4, DNAI7, DNAJA1, DNAJA3, DNAJB1, DNAJB11, DNAJB12, DNAJB5, DNAJB5-DT, DNAJB9, DNAJC1, DNAJC10, DNAJC11, DNAJC12, DNAJC14, DNAJC16, DNAJC17, DNAJC18,
DNAJC19, DNAJC2, DNAJC21, DNAJC24, DNAJC25, DNAJC25-GNG10, DNAJC27, DNAJC27-AS1, DNAJC28, DNAJC3, DNAJC3-DT, DNAJC30, DNAJC4, DNAJC7, DNAJC8, DNAJC9-AS1, DNAL4, DNASE1L1, DNER, DNLZ, DNM1L, DNM2, DNMT1, DNMT3A, DNMT3B,
DNTTIP1, DNTTIP2, DOC2A, DOCK4, DOHH, DOK6, DOLK, DOLPP1, DORIP1, DPAGT1, DPCD, DPF1, DPF3, DPH1, DPH2, DPH3, DPH7, DPP3, DPP8, DPP9, DPY19L3, DPY19L3-DT, DPY19L4, DPY30, DPYSL2,
DRAP1, DRC10, DRC12, DRC3, DRC4, DRC9, DRG1, DRG2, DROSHA, DSE, DSN1, DST, DSTN, DSTYK, DTD1, DTL, DTWD1, DTWD2, DTYMK, DUS1L, DUS2, DUS3L, DUSP10, DUSP16, DUSP19,
DUSP23, DUSP28, DUSP6, DUSP7, DUSP8, DUT, DVL2, DXO, DYNC1I2, DYNC1LI1, DYNC2I1, DYNC2I2, DYNLL1, DYNLL2, DYNLL2-DT, DYNLRB1, DYNLRB2, DYNLT1, DYNLT2, DYNLT2B, DYNLT3, DYRK1A, DYRK1B, DYRK2, DYRK3,
DYRK3-AS1, DZANK1, DZIP1, DZIP3, E2F1, E2F2, E2F3, E2F6, E2F7, E2F8, E4F1, EAF2, EAPP, EARS2, EBAG9, EBLN3P, EBNA1BP2, EBP, EBPL, ECD, ECE1, ECE2, ECH1, ECHDC1, ECI1,
ECSIT, ECT2, EDA, EDA2R, EDC3, EDC4, EDEM1, EDEM2, EDEM3, EDF1, EDRF1, EEA1, EED, EEF1A1P23, EEF1AKMT1, EEF1AKMT2, EEF1AKMT3, EEF1B2, EEF1D, EEF1E1, EEF1G, EEF2, EEF2KMT, EEFSEC, EEIG1,
EEPD1, EFCAB11, EFCAB12, EFCAB13, EFCAB14, EFCAB6, EFCAB6-DT, EFCAB7, EFHB, EFHC1, EFHD1, EFNA3, EFNA4, EFNA4-EFNA3, EFNB1, EFNB2, EFR3B, EFTUD2, EHBP1, EHD1, EHD2, EHD4, EHHADH, EID1, EID2,
EIF1, EIF1AX, EIF1AY, EIF1B, EIF2A, EIF2AK1, EIF2AK3, EIF2AK3-DT, EIF2AK4, EIF2B1, EIF2B2, EIF2B3, EIF2B4, EIF2B5, EIF2D, EIF2S1, EIF2S2, EIF3A, EIF3B, EIF3D, EIF3E, EIF3F, EIF3G, EIF3H, EIF3J,
EIF3J-DT, EIF3K, EIF3L, EIF3M, EIF4A1, EIF4B, EIF4E, EIF4E2, EIF4EBP2, EIF4EBP3, EIF4G1, EIF4G2, EIF5, EIF5A2, EIF5B, EIF6, EIPR1, ELAC2, ELAVL1, ELF1, ELF2, ELF3, ELFN1-AS1, ELK1, ELK4,
ELL2, ELL3, ELMO2, ELMOD2, ELMOD3, ELOA, ELOB, ELOC, ELOVL1, ELOVL3, ELOVL5, ELP1, ELP2, ELP3, ELP4, ELP5, ELP6, EMC1, EMC1-AS1, EMC10, EMC2, EMC3, EMC4, EMC6, EMC7,
EMC8, EMC9, EMD, EME1, EME2, EMG1, EMG1-1, EML2, EML2-AS1, EML4, EML6, EMSY, EMSY-DT, EMX1, ENC1, ENDOG, ENDOV, ENGASE, ENHO, ENKUR, ENO1, ENO1-AS1, ENO3, ENOPH1, ENOSF1,
ENOX2, ENPP3, ENPP4, ENPP5, ENSA, ENSG00000063587, ENSG00000064489, ENSG00000100101, ENSG00000105793, ENSG00000111780, ENSG00000115239, ENSG00000116957, ENSG00000119812, ENSG00000120709, ENSG00000124593, ENSG00000130703, ENSG00000133961, ENSG00000139323, ENSG00000140650, ENSG00000141858, ENSG00000141979, ENSG00000144455, ENSG00000144785, ENSG00000151327, ENSG00000152926,
ENSG00000158169, ENSG00000159216, ENSG00000159239, ENSG00000163156, ENSG00000163602, ENSG00000164053, ENSG00000166272, ENSG00000166848, ENSG00000167774, ENSG00000167807, ENSG00000168852, ENSG00000169093, ENSG00000170919, ENSG00000171570, ENSG00000174840, ENSG00000176124, ENSG00000176700, ENSG00000176912, ENSG00000179082, ENSG00000180385, ENSG00000181222, ENSG00000182912, ENSG00000184220, ENSG00000186184, ENSG00000186301

Factor: NFYC (nuclear transcription factor Y subunit gamma)
